Organism: Homo sapiens
Source: DisGeNET, all sources
Class: Neoplastic Process

Score 0.3 or more (2):
- EGFR (epidermal growth factor receptor)
- TP53 (tumor protein p53)

Score 0.1 to 0.3 (6):
- GJA1 (gap junction protein alpha 1)
- IFNG (interferon gamma)
- IL2 (interleukin 2)
- IL10 (interleukin 10)
- JAK3 (Janus kinase 3)
- CTNNB1 (catenin beta 1)

Score below 0.1, mostly text-mined (454):
MIR21 SOD2 FBLIM1 GOPC VEGFA MAU2 AKT1 BCL2 BMI1 HIF1A MMP9 TGFB1 CCND1 BSG MYC NOTCH1 PIK3CA VIM HMGA2 CASP3 CAV1 CDKN2A CCR7 EZH2 CXCL8
PTEN VEGFC PDCD4 CD274 AFAP1-AS1 MTDH DNAJB7 MALAT1 ADAM10 ATF3 BDNF BRCA1 CCK CDC6 CCR5 EGF ERBB4 FLT4 MTOR FZD2 HK2 IGF1R IL17A LGALS3 MLH1
MMP1 MMP2 MMP14 NFKB1 PAK1 PIK3CB PIK3CD PIK3CG PKM PTGS2 RELA SLC2A1 SLC22A3 SYT1 ZEB1 TLR5 TNF TWIST1 WNT5A ZFX CXCR4 BECN1 NRP1 PROM1 SQSTM1
TRIM14 CHAF1A CBX3 SUZ12 SMUG1 PART1 PRR11 GORASP1 WNK1 IL17F TWIST2 LINC00261 MIR140 MIR149 MIR15B MIR214 MIR22 MIR222 MIR23A MIR24-1 MIR375 MIR424 MIR485 MIR483 UCA1
ABL1 AGER JAG1 ANPEP APEX1 XIAP AQP5 ARF6 RHOA BMAL1 ATM BAX CEACAM1 BMP1 CASP9 RUNX3 CBR1 CD6 CD80 CD86 CD40 CD63 CDH1 CTSC CCR6
CNTN1 COL5A1 COL5A2 CLDN7 CREBBP CRP CCN2 CTRL CTSK CUX1 DAG1 DAPK1 GADD45A E2F1 EPHA2 EIF4E ELAVL2 EPAS1 EPHA3 EPHA8 EPHB2 ERBB2 ERBB3 ERCC2 ERCC3
ERCC4 ETV4 FGF2 FGF13 FGFR1 FHL2 VEGFD FOXC1 FOXC2 FOXM1 FOSL2 GNAI2 CXCR3 GTF2H1 GTF2H2 GTF2H3 GTF2H4 GUK1 HCLS1 HGF HK1 HMGB1 HOXD8 HPGD HSPB1
HSPB2 HSPG2 TNC IFI27 IFIT3 IFNA2 IFNB1 IL2RB IL18 CXCL10 INSR ITGA3 ITGA7 ITGB5 ITK KIT KRT19 LAMC2 LOXL2 LPA LRP6 LSS SMAD3 MCM2 MGMT
CXCL9 MMP7 MMP8 MSH2 MT-CO2 MYO6 NME1 NME2 NOS2 NPR1 ROR2 OAS2 P2RY4 PRDX1 PAX6 PDCD1 PDGFRA PDGFRB ABCB1 PLAU PLS3 PRRX1 PODXL POU5F1 PRCP
MAPK1 MAPK3 MAPK4 PRL PSMD9 PTBP1 PXN RBP1 RDX RECQL RPE65 RPS6 SATB1 CCL3 CCL4 CCL20 CCL22 CXCL6 SDC1 CXCL12 SEMA3F MAP2K4 SFRP1 SKP2 SLC5A1
SNAI2 FSCN1 SOX2 SP1 SPP1 SPRR2A SRC STAT3 TCF3 TERT TFE3 TGFBR3 TNFRSF1A TNFRSF1B TOP2B TYMS NR1H2 UVRAG EZR WNT7A XRCC1 CSDE1 ARHGEF5 MFAP5 CHAF1B
CDC45 FZD7 GEMIN2 ELP1 KHSRP TP63 FADD TNFRSF10D TNFRSF10C TNFRSF10B NRP2 KAT2B ARHGEF7 HSPB3 CLDN1 SCAF11 XPR1 CNOT8 NHERF2 ADIPOQ ABCG2 ATG5 ROCK2 CXCL14 CCL4L2
CLOCK CTR9 CEP135 SEMA3E ZEB2 ARL4C IRX5 SEMA3A ZNRD2 OLFM4 IGF2BP1 KHDRBS1 DCTN6 SIX2 LILRB1 STIP1 CKAP4 KCNQ1OT1 PSIP1 KDM1A ATG4B DICER1 BRD4 KAT6B SRRM2
CDC42EP4 RAB3GAP2 SIGLEC7 RBMS3 FLVCR1 PARVB CNOT7 NOP53 SOX8 PIK3R4 NOX4 ASAP1 TAS2R13 FOXP3 ASCC1 TMED7 FIS1 ANGPTL4 TLR7 FZR1 ISYNA1 RIPK4 PGPEP1 TUG1 MARCHF1
TMEM40 FBXW7 LGR4 MEG3 DDX60 FRMD4A PNO1 MFF DANCR MTUS1 SEMA6A ZNF471 EPB41L5 TRIB3 FNDC3B IRX1 SNIP1 PPP1R2C CDT1 MAP1LC3B SOX7 BCL2L12 MYCBPAP ING5 MAK16
ERVH48-1 IL33 FMNL3 AP5B1 DNER CYTOR FBXO32 ANTXR2 OSR1 SPAAR GBP6 BRINP3 RSPO2 MACC1 TICAM2 DND1 CCL4L1 LINC00511 CASC15 GTF2H5 MIR126 MIR137 MIR139 MIR155 MIR183
MIR184 MIR195 MIR196A1 MIR19A MIR200B MIR203A MIR211 MIR23B MIR25 MIR29B1 MIR29B2 MIR31 MIR320A MIR34A MIAT MIR328 MIR373 MIR384 MIR429 MIR431 MIR409 MIR488 MIR493 MIR509-1 POU5F1P3
CRNDE POU5F1P4 NME1-NME2 MIR532 MIR593 MIR600 MIR611 MIR634 MIR639 MIR758 MIR802 MIR765 MIR940 MIR939 TMED7-TICAM2 HOTTIP LINC00673 THORLNC GIHCG ADAMTS9-AS2 MIR2392 LNCAROD PCBP2-OT1 MIR5787 MTCO2P12
H3P7 H3P23 H3P10 H3P40

Disease: Squamous cell carcinoma of tongue
UMLS: C0349566
